Organism: Homo sapiens
Source: Harmonizome dataset PhosphoSitePlus Substrates of Kinases
Set type: kinase
Association: substrate-kinase associations from low-throughput or high-throughput phosphoproteomics data
Measurement: association by data aggregation

Genes (2):
- SIRPA (signal regulatory protein alpha)
- LYN (LYN proto-oncogene, Src family tyrosine kinase)

Set: MATK
megakaryocyte-associated tyrosine kinase. The protein encoded by this gene has amino acid sequence similarity to Csk tyrosine kinase and has the structural features of the CSK subfamily: SRC homology SH2 and SH3 domains, a catalytic domain, a unique N terminus, lack of myristylation signals, lack of a negative regulatory phosphorylation site, and lack of an autophosphorylation site. This protein is thought to play a significant role in the signal transduction of hematopoietic cells. It is able to phosphorylate and inactivate Src family kinases, and may play an inhibitory role in the control of T-cell proliferation. This protein might be involved in signaling in some cases of breast cancer. Three alternatively spliced transcript variants that encode different isoforms have been described for this gene. [provided by RefSeq, Jul 2008] (NCBI Entrez Gene Database, 4145)
Link: http://www.ncbi.nlm.nih.gov/gene/4145
